intellectual developmental disorder, X-linked 101
Homo sapiens, GenCC gene-disease validity submissions

Identifier: MONDO:0010489

Genes (1):
- MID2 (midline 2): limited (unknown, Labcorp Genetics (formerly Invitae)) PMID:24115387 PMID:25956375
